Organism: Saccharomyces cerevisiae S288C
Source: Gene Ontology annotations
Aspect: biological process
Evidence codes: IBA biological aspect of ancestor; IMP mutant phenotype

Genes annotated directly (5):
- AAG1 (TORC1-signaling effector AAG1): acts upstream of or within, IMP PMID:38713053
- EGO2 (Ego2p): involved in, IMP PMID:26206314
- TOR1 (phosphatidylinositol kinase-related protein kinase TOR1): involved in, IBA
- TOR2 (phosphatidylinositol kinase-related protein kinase TOR2): involved in, IBA
- YPK3 (putative protein kinase YPK3): involved in, IBA

GO term: TORC1 signaling
A series of intracellular molecular signals mediated by TORC1; TOR (target of rapamycin) in complex with at least Raptor (regulatory-associated protein of TOR), or orthologs of, and other signaling components.
Identifier: GO:0038202
Synonyms: TORC1 signal transduction
Parent terms: is a TOR signaling
